OL socket cell(WBbt:0008419)
Caenorhabditis elegans, WormEnrichr library Anatomic Associations WormBase 2018

Set type: genes associated with an anatomical structure

Genes (15):
- dpy-31 (Zinc metalloproteinase dpy-31)
- inx-5 (Innexin-5)
- argk-1 (arginine kinase)
- adt-2 (A disintegrin and metalloproteinase with thrombospondin motifs adt-2;Peptidase M12B domain-containing protein)
- inx-12 (Innexin-12)
- lev-8 (AcetylCholine Receptor)
- ptr-10 (SSD domain-containing protein)
- nhr-67 (Nuclear hormone receptor family member nhr-67)
- itx-1 (InTestinal NeureXin-like)
- pdfr-1 (Calcitonin receptor-like protein 1)
- ets-4 (Transcription factor ets-4)
- inx-13 (Innexin)
- pnc-1 (nicotinamidase)
- dpy-14 (Nematode cuticle collagen N-terminal domain-containing protein)
- unc-7 (Innexin;Innexin unc-7)
